microRNA set: Apoptosis - multiple species
Species: Homo sapiens
Database: miEAA, KEGG mature

microRNAs (955):
hsa-miR-3613-3p hsa-miR-6790-3p hsa-miR-4756-5p hsa-miR-6839-5p hsa-miR-1537-3p hsa-miR-767-5p hsa-miR-18a-5p hsa-miR-4468 hsa-miR-4708-5p hsa-miR-195-3p hsa-miR-373-3p hsa-miR-6799-5p hsa-miR-4433a-3p hsa-miR-548e-5p hsa-miR-4273 hsa-miR-224-5p hsa-miR-570-3p hsa-miR-4646-3p hsa-miR-6888-5p hsa-miR-6722-3p hsa-miR-4782-5p hsa-miR-296-5p hsa-miR-1258 hsa-miR-491-5p hsa-miR-6736-5p
hsa-miR-204-5p hsa-miR-526a-5p hsa-miR-29b-3p hsa-miR-30b-3p hsa-miR-4270 hsa-miR-92a-1-5p hsa-miR-6076 hsa-miR-15b-5p hsa-miR-30e-5p hsa-miR-548o-5p hsa-miR-6754-3p hsa-miR-518d-5p hsa-miR-3622a-5p hsa-miR-365a-3p hsa-miR-2682-5p hsa-miR-548n hsa-miR-6838-3p hsa-miR-1827 hsa-miR-6747-3p hsa-miR-197-5p hsa-miR-429 hsa-miR-4701-3p hsa-miR-548ae-5p hsa-miR-214-3p hsa-miR-5583-3p
hsa-miR-876-3p hsa-miR-129-5p hsa-miR-6508-5p hsa-miR-3688-5p hsa-miR-375-3p hsa-miR-21-5p hsa-miR-1914-3p hsa-miR-510-5p hsa-miR-495-3p hsa-miR-6735-5p hsa-miR-6776-5p hsa-miR-3150b-3p hsa-miR-3169 hsa-miR-484 hsa-miR-665 hsa-miR-10b-5p hsa-miR-216b-5p hsa-miR-4772-3p hsa-miR-548b-5p hsa-miR-6858-5p hsa-miR-24-2-5p hsa-miR-128-3p hsa-miR-1252-3p hsa-miR-4257 hsa-miR-425-5p
hsa-miR-3918 hsa-miR-361-5p hsa-miR-574-5p hsa-miR-6893-5p hsa-miR-302c-3p hsa-miR-6894-5p hsa-miR-4711-5p hsa-miR-6746-5p hsa-miR-6073 hsa-miR-4755-5p hsa-miR-6855-5p hsa-miR-4755-3p hsa-miR-218-5p hsa-miR-3617-5p hsa-miR-4649-3p hsa-miR-6792-3p hsa-miR-1322 hsa-miR-15b-3p hsa-miR-126-5p hsa-miR-3919 hsa-miR-3679-3p hsa-miR-520a-3p hsa-miR-6840-3p hsa-miR-4506 hsa-miR-4662a-5p
hsa-miR-636 hsa-miR-6715b-5p hsa-miR-759 hsa-miR-6507-5p hsa-miR-548x-5p hsa-miR-30a-5p hsa-miR-4709-5p hsa-miR-371a-5p hsa-miR-6741-5p hsa-miR-548ap-5p hsa-let-7g-5p hsa-miR-27b-3p hsa-miR-20a-5p hsa-miR-6074 hsa-miR-323a-3p hsa-miR-96-5p hsa-miR-181a-5p hsa-miR-5699-3p hsa-miR-548av-5p hsa-miR-1277-5p hsa-miR-564 hsa-miR-1225-3p hsa-miR-616-3p hsa-miR-5572 hsa-miR-34a-5p
hsa-miR-6843-3p hsa-miR-548ak hsa-miR-6747-5p hsa-miR-6502-3p hsa-miR-4670-3p hsa-miR-6516-5p hsa-miR-30d-3p hsa-miR-6124 hsa-miR-6883-5p hsa-miR-125b-2-3p hsa-miR-1229-3p hsa-miR-6877-3p hsa-miR-3666 hsa-miR-4441 hsa-miR-562 hsa-miR-4731-5p hsa-miR-2278 hsa-miR-557 hsa-miR-4425 hsa-miR-6765-3p hsa-miR-15a-3p hsa-miR-6832-3p hsa-miR-3185 hsa-miR-448 hsa-miR-6509-3p
hsa-miR-190a-3p hsa-miR-19b-1-5p hsa-miR-9-5p hsa-miR-6735-3p hsa-miR-5579-5p hsa-miR-206 hsa-miR-215-5p hsa-miR-4757-5p hsa-miR-3650 hsa-miR-3184-5p hsa-miR-3170 hsa-miR-4793-5p hsa-miR-6130 hsa-miR-6808-5p hsa-miR-6769b-5p hsa-miR-3622a-3p hsa-miR-203a-3p hsa-miR-2355-5p hsa-miR-6511b-5p hsa-miR-5580-3p hsa-miR-7106-5p hsa-miR-7111-5p hsa-miR-141-3p hsa-miR-3145-5p hsa-miR-504-5p
hsa-miR-6769a-5p hsa-miR-548i hsa-miR-130a-3p hsa-miR-208a-3p hsa-miR-93-5p hsa-miR-548ag hsa-miR-449a hsa-miR-1193 hsa-miR-6507-3p hsa-miR-34b-3p hsa-miR-548c-3p hsa-miR-7157-5p hsa-miR-6744-3p hsa-miR-522-5p hsa-miR-1909-3p hsa-miR-5698 hsa-miR-548h-5p hsa-miR-6874-3p hsa-miR-3663-3p hsa-miR-4284 hsa-miR-519c-5p hsa-miR-6887-5p hsa-miR-4456 hsa-miR-4271 hsa-miR-619-5p
hsa-miR-181d-5p hsa-miR-30b-5p hsa-miR-6758-5p hsa-miR-3621 hsa-miR-93-3p hsa-miR-4302 hsa-miR-1178-3p hsa-miR-433-3p hsa-miR-641 hsa-miR-411-3p hsa-miR-1185-2-3p hsa-miR-30a-3p hsa-miR-6506-5p hsa-miR-6511a-3p hsa-miR-4763-3p hsa-miR-4295 hsa-miR-382-5p hsa-miR-4762-3p hsa-miR-548d-5p hsa-miR-4264 hsa-miR-4424 hsa-miR-466 hsa-miR-383-3p hsa-let-7g-3p hsa-miR-936
hsa-miR-504-3p hsa-miR-4709-3p hsa-miR-30e-3p hsa-miR-6129 hsa-miR-4775 hsa-miR-342-3p hsa-miR-6766-5p hsa-miR-6749-3p hsa-miR-6778-5p hsa-miR-498-5p hsa-miR-5010-5p hsa-miR-192-5p hsa-miR-421 hsa-let-7c-5p hsa-miR-1247-3p hsa-miR-6132 hsa-miR-1-5p hsa-miR-6791-5p hsa-miR-4640-3p hsa-miR-920 hsa-miR-10a-5p hsa-miR-548k hsa-miR-140-5p hsa-miR-4524b-5p hsa-miR-331-3p
hsa-miR-8067 hsa-miR-4779 hsa-miR-1915-3p hsa-miR-1228-3p hsa-miR-548w hsa-miR-1257 hsa-miR-933 hsa-miR-3194-3p hsa-miR-541-3p hsa-miR-4699-3p hsa-miR-141-5p hsa-miR-575 hsa-miR-6787-3p hsa-miR-3689c hsa-miR-1287-3p hsa-miR-892b hsa-miR-4676-5p hsa-miR-4275 hsa-miR-584-5p hsa-miR-149-5p hsa-miR-103a-3p hsa-miR-122-5p hsa-miR-552-5p hsa-miR-548ai hsa-miR-451a
hsa-miR-6878-3p hsa-miR-4781-3p hsa-miR-5197-3p hsa-miR-106b-5p hsa-miR-520g-3p hsa-miR-6513-5p hsa-miR-514b-5p hsa-miR-21-3p hsa-miR-548aq-5p hsa-miR-32-5p hsa-miR-3662 hsa-miR-4790-3p hsa-miR-5089-5p hsa-miR-4523 hsa-miR-4784 hsa-miR-212-5p hsa-miR-4528 hsa-miR-6862-3p hsa-miR-6778-3p hsa-miR-6819-5p hsa-miR-555 hsa-miR-3163 hsa-miR-4677-3p hsa-miR-5697 hsa-miR-6814-5p
hsa-miR-1305 hsa-miR-1-3p hsa-miR-197-3p hsa-miR-4308 hsa-miR-6757-3p hsa-miR-2113 hsa-miR-186-5p hsa-miR-4478 hsa-miR-520d-3p hsa-miR-16-1-3p hsa-miR-1301-3p hsa-miR-221-3p hsa-miR-6875-3p hsa-miR-6770-5p hsa-miR-376a-3p hsa-miR-4423-3p hsa-miR-1298-5p hsa-miR-5787 hsa-miR-4436b-3p hsa-miR-935 hsa-miR-34c-3p hsa-miR-126-3p hsa-miR-8087 hsa-miR-4680-5p hsa-miR-450a-2-3p
hsa-miR-4803 hsa-miR-4651 hsa-miR-326 hsa-miR-3652 hsa-miR-1200 hsa-miR-22-5p hsa-miR-4524a-3p hsa-miR-552-3p hsa-miR-6734-5p hsa-miR-451b hsa-miR-6890-5p hsa-miR-2116-3p hsa-miR-4797-3p hsa-miR-548au-5p hsa-miR-6788-5p hsa-miR-3619-3p hsa-miR-1911-3p hsa-miR-30c-1-3p hsa-miR-6737-5p hsa-miR-6745 hsa-miR-4677-5p hsa-miR-5587-5p hsa-miR-4312 hsa-miR-6721-5p hsa-miR-193b-5p
hsa-miR-3179 hsa-miR-1249-5p hsa-miR-363-5p hsa-miR-608 hsa-miR-3154 hsa-miR-16-5p hsa-miR-4505 hsa-miR-4632-5p hsa-miR-23b-3p hsa-miR-301a-3p hsa-miR-4435 hsa-miR-376b-3p hsa-miR-640 hsa-miR-34b-5p hsa-miR-525-5p hsa-miR-3940-3p hsa-miR-183-5p hsa-miR-6825-5p hsa-miR-7853-5p hsa-miR-654-5p hsa-miR-4762-5p hsa-miR-133a-3p hsa-miR-765 hsa-miR-374c-5p hsa-miR-4450
hsa-miR-140-3p hsa-miR-26a-5p hsa-miR-3680-3p hsa-miR-4510 hsa-miR-17-5p hsa-miR-4684-5p hsa-miR-3668 hsa-miR-6750-3p hsa-miR-320c hsa-miR-223-5p hsa-miR-4635 hsa-miR-200b-3p hsa-miR-922 hsa-miR-548at-5p hsa-miR-3922-3p hsa-miR-3913-5p hsa-miR-6797-5p hsa-miR-3646 hsa-miR-6501-5p hsa-miR-496 hsa-miR-1976 hsa-miR-1245b-3p hsa-miR-216a-5p hsa-miR-92b-3p hsa-miR-34c-5p
hsa-miR-4289 hsa-miR-155-5p hsa-miR-33a-5p hsa-miR-219b-3p hsa-miR-548g-5p hsa-miR-4716-5p hsa-miR-4297 hsa-let-7b-5p hsa-miR-136-5p hsa-miR-302d-3p hsa-miR-6878-5p hsa-miR-4728-5p hsa-miR-3187-3p hsa-miR-7159-5p hsa-miR-181c-5p hsa-miR-4796-3p hsa-miR-6771-5p hsa-miR-2467-3p hsa-miR-548c-5p hsa-miR-26a-1-3p hsa-miR-342-5p hsa-miR-4698 hsa-miR-6841-3p hsa-miR-92a-2-5p hsa-miR-6756-5p
hsa-miR-3129-3p hsa-miR-6512-3p hsa-miR-3120-3p hsa-miR-5589-5p hsa-miR-4653-3p hsa-miR-30c-2-3p hsa-miR-744-5p hsa-miR-8063 hsa-miR-1306-5p hsa-miR-1228-5p hsa-miR-302f hsa-miR-6827-5p hsa-miR-30d-5p hsa-miR-6858-3p hsa-miR-4760-3p hsa-miR-6088 hsa-miR-509-3p hsa-miR-24-3p hsa-miR-582-5p hsa-miR-20a-3p hsa-miR-7151-3p hsa-miR-5197-5p hsa-miR-4500 hsa-miR-7156-5p hsa-miR-2114-5p
hsa-miR-548ab hsa-miR-6733-3p hsa-miR-19a-3p hsa-miR-4460 hsa-let-7d-5p hsa-miR-6732-3p hsa-miR-4307 hsa-miR-103a-2-5p hsa-miR-4804-5p hsa-miR-8060 hsa-miR-7703 hsa-miR-624-3p hsa-miR-5000-5p hsa-miR-362-5p hsa-miR-6732-5p hsa-miR-376c-3p hsa-miR-548f-5p hsa-miR-4507 hsa-miR-4679 hsa-miR-1252-5p hsa-miR-20b-5p hsa-miR-6718-5p hsa-miR-124-3p hsa-miR-1321 hsa-miR-6795-5p
hsa-miR-4691-5p hsa-miR-221-5p hsa-miR-6726-5p hsa-miR-297 hsa-miR-6133 hsa-miR-199a-3p hsa-miR-6720-5p hsa-miR-4777-5p hsa-miR-6764-5p hsa-miR-766-3p hsa-miR-6511a-5p hsa-miR-6889-3p hsa-miR-6842-3p hsa-miR-1468-3p hsa-miR-4279 hsa-miR-708-3p hsa-miR-7152-5p hsa-miR-5583-5p hsa-let-7f-5p hsa-miR-25-3p hsa-miR-6812-5p hsa-miR-1913 hsa-miR-3614-5p hsa-miR-455-3p hsa-miR-378a-5p
hsa-miR-7977 hsa-miR-502-5p hsa-miR-588 hsa-miR-599 hsa-miR-4292 hsa-miR-153-3p hsa-miR-335-3p hsa-miR-6849-3p hsa-miR-33b-5p hsa-miR-877-5p hsa-miR-5684 hsa-miR-302a-3p hsa-miR-211-5p hsa-miR-6738-5p hsa-miR-1262 hsa-miR-6811-5p hsa-miR-4260 hsa-miR-4713-5p hsa-miR-3164 hsa-miR-5690 hsa-miR-485-5p hsa-miR-4789-3p hsa-miR-6815-3p hsa-miR-4722-5p hsa-miR-4509
hsa-miR-889-3p hsa-miR-4455 hsa-miR-196b-5p hsa-miR-1226-3p hsa-miR-4269 hsa-miR-6837-5p hsa-miR-4797-5p hsa-miR-3926 hsa-miR-1272 hsa-miR-494-3p hsa-miR-6820-5p hsa-miR-454-3p hsa-miR-4795-3p hsa-miR-651-3p hsa-miR-5011-5p hsa-miR-323a-5p hsa-miR-2392 hsa-miR-7844-5p hsa-miR-380-3p hsa-miR-934 hsa-miR-3605-5p hsa-miR-4691-3p hsa-miR-7852-3p hsa-miR-205-5p hsa-miR-664a-3p
hsa-miR-193a-3p hsa-miR-449c-5p hsa-miR-1304-3p hsa-miR-4643 hsa-miR-3152-3p hsa-miR-4747-5p hsa-miR-4664-5p hsa-miR-4725-3p hsa-miR-6797-3p hsa-miR-6742-3p hsa-miR-340-5p hsa-miR-3165 hsa-miR-6890-3p hsa-miR-3132 hsa-miR-708-5p hsa-miR-184 hsa-miR-6083 hsa-miR-18a-3p hsa-miR-492 hsa-let-7f-2-3p hsa-miR-548ad-5p hsa-miR-135b-5p hsa-miR-630 hsa-miR-4738-3p hsa-let-7a-5p
hsa-miR-6856-5p hsa-miR-302a-5p hsa-miR-541-5p hsa-miR-361-3p hsa-miR-7160-5p hsa-miR-3924 hsa-miR-146b-5p hsa-miR-199a-5p hsa-miR-4685-5p hsa-miR-532-3p hsa-miR-497-5p hsa-miR-3189-3p hsa-miR-6131 hsa-miR-4469 hsa-miR-193b-3p hsa-miR-3176 hsa-miR-5011-3p hsa-miR-6780a-5p hsa-miR-34a-3p hsa-miR-6795-3p hsa-miR-8054 hsa-miR-339-5p hsa-miR-4666b hsa-miR-1910-3p hsa-miR-23a-3p
hsa-miR-3689a-3p hsa-miR-3942-3p hsa-miR-6867-5p hsa-miR-135a-5p hsa-miR-379-3p hsa-miR-5196-3p hsa-miR-520c-5p hsa-miR-148a-3p hsa-miR-4325 hsa-miR-1266-5p hsa-miR-4764-5p hsa-miR-3622b-3p hsa-miR-885-5p hsa-miR-8076 hsa-miR-4733-3p hsa-miR-7154-5p hsa-miR-6880-5p hsa-miR-378j hsa-miR-143-3p hsa-miR-4645-5p hsa-miR-138-5p hsa-miR-187-5p hsa-miR-4665-5p hsa-miR-548ah-5p hsa-miR-483-3p
hsa-miR-222-3p hsa-miR-1292-3p hsa-miR-6820-3p hsa-miR-29a-3p hsa-miR-3192-3p hsa-miR-3124-3p hsa-miR-1251-3p hsa-miR-4474-5p hsa-miR-508-5p hsa-miR-587 hsa-miR-4778-3p hsa-miR-4502 hsa-miR-548as-5p hsa-miR-590-3p hsa-miR-888-5p hsa-miR-6739-3p hsa-miR-5700 hsa-miR-1255b-2-3p hsa-miR-182-5p hsa-miR-676-3p hsa-miR-6807-5p hsa-miR-22-3p hsa-miR-6755-5p hsa-miR-4467 hsa-miR-4782-3p
hsa-miR-660-5p hsa-miR-1297 hsa-miR-507 hsa-miR-132-3p hsa-miR-1207-5p hsa-miR-4701-5p hsa-miR-8085 hsa-miR-500b-5p hsa-miR-4749-3p hsa-miR-4495 hsa-let-7e-5p hsa-miR-520c-3p hsa-miR-124-5p hsa-miR-363-3p hsa-miR-5682 hsa-miR-3684 hsa-miR-548ay-5p hsa-miR-449b-3p hsa-miR-569 hsa-miR-6770-3p hsa-miR-5591-5p hsa-miR-548j-5p hsa-miR-661 hsa-miR-548v hsa-miR-3651
hsa-miR-139-5p hsa-miR-3119 hsa-miR-148b-5p hsa-miR-373-5p hsa-miR-2861 hsa-miR-196a-5p hsa-miR-412-3p hsa-miR-6081 hsa-miR-26a-2-3p hsa-miR-3978 hsa-miR-3159 hsa-miR-6828-5p hsa-miR-3606-5p hsa-miR-1972 hsa-miR-513c-5p hsa-miR-5002-5p hsa-miR-4313 hsa-miR-503-5p hsa-miR-4481 hsa-miR-4744 hsa-miR-3671 hsa-miR-518e-5p hsa-miR-1227-3p hsa-miR-7855-5p hsa-miR-518c-5p
hsa-miR-4300 hsa-miR-1910-5p hsa-miR-3940-5p hsa-miR-4770 hsa-miR-499a-5p hsa-miR-1284 hsa-miR-548o-3p hsa-miR-5691 hsa-miR-4518 hsa-miR-4778-5p hsa-miR-3074-5p hsa-miR-548aj-5p hsa-miR-6090 hsa-miR-6821-5p hsa-miR-660-3p hsa-miR-92b-5p hsa-miR-6785-5p hsa-miR-488-3p hsa-miR-106a-3p hsa-miR-190b-5p hsa-miR-105-5p hsa-miR-7162-3p hsa-miR-4726-3p hsa-miR-26b-5p hsa-miR-4324
hsa-miR-887-5p hsa-miR-1185-1-3p hsa-miR-7843-5p hsa-miR-6821-3p hsa-miR-6871-3p hsa-miR-5581-5p hsa-miR-6884-5p hsa-miR-15a-5p hsa-miR-4524a-5p hsa-miR-3190-5p hsa-miR-519a-5p hsa-miR-4689 hsa-miR-4745-5p hsa-miR-9500 hsa-miR-548ba hsa-miR-548s hsa-miR-8084 hsa-miR-4704-3p hsa-miR-5193 hsa-miR-6784-3p hsa-miR-367-3p hsa-miR-519d-3p hsa-miR-4421 hsa-miR-4650-5p hsa-miR-3937
hsa-miR-5003-3p hsa-miR-616-5p hsa-miR-27a-3p hsa-miR-4458 hsa-miR-568 hsa-miR-1273h-5p hsa-miR-372-5p hsa-miR-16-2-3p hsa-miR-4524b-3p hsa-miR-4316 hsa-miR-6127 hsa-miR-505-3p hsa-miR-7110-5p hsa-miR-4729 hsa-miR-8064 hsa-miR-29c-3p hsa-miR-744-3p hsa-miR-548bb-5p hsa-miR-98-5p hsa-miR-4517 hsa-miR-125b-5p hsa-miR-523-5p hsa-miR-6848-3p hsa-miR-4723-5p hsa-miR-3664-3p
hsa-miR-92a-3p hsa-miR-4438 hsa-miR-2116-5p hsa-miR-101-3p hsa-miR-6805-3p hsa-miR-1323 hsa-miR-6870-5p hsa-miR-1265 hsa-miR-4695-5p hsa-miR-548am-5p hsa-miR-4490 hsa-miR-423-3p hsa-miR-149-3p hsa-miR-623 hsa-miR-519b-5p hsa-miR-100-5p hsa-miR-125a-5p hsa-miR-3682-5p hsa-miR-1911-5p hsa-miR-298 hsa-miR-4767 hsa-miR-5588-3p hsa-miR-576-3p hsa-miR-203b-5p hsa-miR-20b-3p
hsa-miR-4512 hsa-miR-526b-3p hsa-miR-6511b-3p hsa-miR-6895-3p hsa-miR-146a-5p hsa-miR-589-5p hsa-miR-374a-5p hsa-miR-7854-3p hsa-miR-130b-3p hsa-miR-335-5p hsa-miR-23a-5p hsa-miR-6772-5p hsa-miR-4432 hsa-miR-3929 hsa-miR-4768-3p hsa-miR-3122 hsa-miR-548ar-5p hsa-miR-4266 hsa-miR-625-5p hsa-miR-324-3p hsa-miR-609 hsa-miR-5688 hsa-miR-1233-5p hsa-miR-1248 hsa-miR-302b-3p
hsa-miR-520e-3p hsa-miR-6752-5p hsa-miR-372-3p hsa-miR-29a-5p hsa-miR-6842-5p hsa-miR-5696 hsa-miR-4282 hsa-miR-6753-5p hsa-miR-150-3p hsa-miR-200c-3p hsa-miR-8073 hsa-miR-133b hsa-miR-144-3p hsa-miR-19b-3p hsa-miR-5683 hsa-miR-6836-5p hsa-miR-1289 hsa-miR-4311 hsa-miR-1244 hsa-miR-3689b-3p hsa-miR-371b-5p hsa-miR-4525 hsa-miR-488-5p hsa-miR-577 hsa-miR-891b
hsa-miR-4739 hsa-miR-7-5p hsa-miR-4451 hsa-miR-150-5p hsa-miR-4280 hsa-miR-5591-3p hsa-miR-4430 hsa-miR-4286 hsa-miR-374b-3p hsa-miR-4710 hsa-miR-4703-3p hsa-miR-3609 hsa-miR-643 hsa-miR-6873-5p hsa-miR-423-5p hsa-miR-181b-5p hsa-let-7b-3p hsa-miR-6779-5p hsa-miR-301b-3p hsa-miR-202-3p hsa-miR-6089 hsa-miR-3161 hsa-miR-106a-5p hsa-miR-520a-5p hsa-miR-7153-5p
hsa-miR-548a-5p hsa-miR-4673 hsa-miR-148b-3p hsa-miR-646 hsa-let-7i-5p hsa-miR-1294 hsa-miR-153-5p hsa-miR-4465 hsa-miR-6780b-5p hsa-miR-593-3p hsa-miR-3943 hsa-miR-7848-3p hsa-miR-544b hsa-miR-2355-3p hsa-miR-5196-5p hsa-miR-1251-5p hsa-miR-520b-3p hsa-miR-122b-3p hsa-miR-3135b hsa-miR-208b-3p hsa-miR-8071 hsa-miR-181a-2-3p hsa-miR-548y hsa-miR-195-5p hsa-miR-615-3p
hsa-miR-542-3p hsa-miR-4722-3p hsa-miR-7113-5p hsa-miR-1233-3p hsa-miR-559 hsa-miR-5692a hsa-miR-2053 hsa-let-7a-2-3p hsa-miR-622 hsa-miR-3140-3p hsa-miR-6879-5p hsa-miR-5706 hsa-miR-5008-5p hsa-miR-7152-3p hsa-miR-198 hsa-miR-186-3p hsa-miR-5586-3p hsa-miR-4714-3p hsa-miR-520h hsa-miR-5006-3p hsa-miR-302e hsa-miR-4776-5p hsa-miR-4294 hsa-miR-512-3p hsa-miR-450b-5p
hsa-miR-8057 hsa-miR-4480 hsa-miR-3688-3p hsa-miR-548l hsa-miR-1275 hsa-miR-511-3p hsa-miR-4793-3p hsa-miR-450a-1-3p hsa-miR-3690 hsa-miR-142-3p hsa-miR-6731-5p hsa-miR-655-3p hsa-miR-570-5p hsa-miR-101-5p hsa-miR-30c-5p hsa-miR-1915-5p hsa-miR-3202 hsa-miR-4272 hsa-miR-6754-5p hsa-miR-3663-5p hsa-miR-6727-3p hsa-miR-6819-3p hsa-miR-548aw hsa-miR-497-3p hsa-miR-6792-5p
hsa-miR-518f-5p hsa-miR-5194 hsa-miR-4310 hsa-miR-940 hsa-miR-6818-3p
